# hydrogen sulfide biosynthetic process

Organism: Gallus gallus
Source: Gene Ontology annotations
Aspect: biological process
Evidence codes: IEA electronic annotation

The chemical reactions and pathways resulting in the formation of hydrogen sulfide, H2S.

Genes annotated directly (3):
- CBS (cystathionine beta-synthase): involved in, IEA
- MPST (mercaptopyruvate sulfurtransferase): involved in, IEA
- CTH (cystathionine gamma-lyase): involved in, IEA

Identifier: GO:0070814
Synonyms: hydrogen sulfide anabolism; hydrogen sulfide biosynthesis; hydrogen sulfide formation; hydrogen sulfide synthesis; hydrogen sulphide biosynthesis; hydrogen sulphide biosynthetic process
Parent terms: is a sulfur compound biosynthetic process; is a hydrogen sulfide metabolic process
